# regulation of cell differentiation

Organism: Canis lupus familiaris
Source: Gene Ontology annotations
Aspect: biological process
Further genes annotated only to more specific terms: 650
Evidence codes: IBA biological aspect of ancestor; IEA electronic annotation; ISS sequence or structural similarity

Any process that modulates the frequency, rate or extent of cell differentiation, the process in which relatively unspecialized cells acquire specialized structural and functional features.

Genes annotated directly (3):
- BCL6B (BCL6B transcription repressor): involved in, IBA
- PTBP1 (polypyrimidine tract binding protein 1): involved in, IBA
- TFAP2B (transcription factor AP-2 beta): involved in, IEA; ISS

Genes annotated directly: involved in, IEA (19):
PLEKHB2, TCFL5, FRZB, CHD5, RUNX2, CCN4, ZBTB16, PTBP3, FES, RUNX3, GDNF, PTK2, LTBP3, SIK1, ABL1, PTEN, NOTCH3, KAT8, FGFR2

Genes annotated directly: involved in, IBA; IEA (4):
- LIF (LIF interleukin 6 family cytokine)
- PLEKHB1 (pleckstrin homology domain containing B1)
- CEBPB (CCAAT enhancer binding protein beta)
- RUNX1 (RUNX family transcription factor 1)

Identifier: GO:0045595
Parent terms: is a regulation of developmental process; is a regulation of cellular process
Regulates: regulates cell differentiation
Child terms with annotated genes: regulation of epithelial to mesenchymal transition (55); regulation of macrophage derived foam cell differentiation (15); regulation of epithelial cell differentiation (74); regulation of chondrocyte differentiation (17); negative regulation of cell differentiation (255); positive regulation of cell differentiation (370); regulation of fat cell differentiation (52); regulation of myoblast differentiation (29); regulation of neuron differentiation (59); regulation of osteoblast differentiation (65); regulation of glial cell differentiation (16); regulation of timing of cell differentiation (1); regulation of pigment cell differentiation (1); regulation of muscle cell differentiation (57); regulation of cell development (328); regulation of cell differentiation involved in embryonic placenta development (1); regulation of cardiac endothelial to mesenchymal transition (1); regulation of hematopoietic progenitor cell differentiation (10); regulation of endodermal cell differentiation (3); regulation of myofibroblast differentiation (2); regulation of cardiocyte differentiation (15); regulation of mesodermal cell differentiation (4); regulation of metanephric DCT cell differentiation (1); regulation of stem cell differentiation (28); regulation of skeletal muscle cell differentiation (10); regulation of tendon cell differentiation (1); regulation of vasculogenesis (6)
